Organism: Mus musculus
Source: DIANA-TarBase v9

Targets supported by HITS-CLIP (1):
- Ctbp1 (C-terminal binding protein 1)

microRNA: mmu-miR-295-5p
